Relations of Saccharomyces cerevisiae MSH3 in curated interaction databases, through Pathway Commons

MSH3 interacts with DNA2 (IntAct) [PMID 16429126]; GCN1 (IntAct) [PMID 16429126]; LCD1 (IntAct) [PMID 16429126]; MLH1 (BioGRID) [PMID 24550389, 24811092]; MSH2 (IntAct/BioGRID) [PMID 8805366, 8910404, 16429126, 17720936, 24403070, 24550389 and 2 more]; MSH6 (IntAct/BioGRID) [PMID 11805826, 16429126]; NAB2 (BioGRID) [PMID 19840948]; PGK1 (IntAct) [PMID 16429126]; PMS1 (BioGRID) [PMID 24550389, 24811092]; RAD51 (IntAct) [PMID 16429126]; RAD52 (IntAct) [PMID 16429126]; RPL7A (IntAct) [PMID 16429126]; RPN1 (IntAct) [PMID 16429126]; SSA2 (IntAct) [PMID 16429126, 19536198].
MSH3 is in a complex with MSH2 (IntAct) [PMID 10915870, 14681455, 15920474, 17592146].